Disease: Sezary's disease
Species: Rattus norvegicus
Database: Alliance of Genome Resources disease annotations
Description: A form of cutaneous T-cell lymphoma manifested by generalized exfoliative ERYTHRODERMA; PRURITUS; peripheral lymphadenopathy, and abnormal hyperchromatic mononuclear (cerebriform) cells in the skin, LYMPH NODES, and peripheral blood (Sezary cells).
Identifier: DOID:8541
Synonyms: Sezary's lymphoma; Sezary disease; Sezary erythroderma; Sezary Lymphoma; Sezary syndrome
Parent terms: is a primary cutaneous T-cell non-Hodgkin lymphoma
Evidence codes: IEA electronic annotation

Associated genes (1):
- Stat4 (signal transducer and activator of transcription 4): marker via orthology, IEA based on STAT4 (Hsa)
